ETV4 (ETS variant transcription factor 4)
Homo sapiens, ChEA3 tissue library, lung

Content: genes co-expressed with the factor in samples of this tissue

Co-expressed genes (300):
TRAP1, MRPL12, VARS1, SNRPA, SMYD5, MRPS2, TWNK, HNRNPAB, AHCY, QSOX2, NPAS2, SLC5A6, IPO4, PKMYT1, UTP14A, GAPDH, ALYREF, BCL2L12, FAM131C, AIFM1, CCT4, NPM3, DDX54, MCIDAS, SF3B4,
GALE, NSUN2, PELP1, MRM1, CBX8, EIF5A, NLE1, PLK1, SLC25A10, SHMT2, CCDC137, C1QBP, TEDC2, PFDN6, ZNF787, KREMEN2, IER5L, ATIC, TRAF7, CKS1B, U2AF2, TRMT61A, UBE2T, CLUH, PCGF2,
TK1, TFAP2A, DHX37, MRPL38, GALNT14, DDX31, CCDC86, HROB, RCCD1, BYSL, PYCR1, NCAPG2, TOP1MT, NMT1, MRPS27, PYCR3, BCAN, RPP25, MRGBP, SLC1A5, UBE2S, HSF1, ZMYND19, PDIA6, FANCG,
RAD54L, NOP2, CTPS1, REEP4, NCAPH, ASPHD1, EARS2, NOB1, SHC1, KLF16, MYBBP1A, HSP90B1, SRSF9, UCK2, EPOP, MARS1, HJURP, MTX1, NOLC1, KRT18, KIFC1, FASTKD4, COASY, PGAM5, FAF2,
BAIAP2L1, LRPPRC, PUS1, MMP17, GBX2, RPL35, INCENP, ENTR1, LRP8, TRAIP, RRP9, LONP1, FOXL2, TIMCC, DNAJA3, CANT1, PRMT1, ECI1, PTGES2, GSS, ZNF768, DNAJC11, DNAAF5, TFB2M, POLD1,
CDC6, PAICS, MLST8, STOML2, RFC5, PTBP1, IFRD2, PRPF19, SLC25A13, EIPR1, HGS, CDC45, B4GALNT1, SAPCD2, ZNF282, ADRA2C, IARS2, PAK4, CDCA3, PFKP, USP5, ORC1, GPS1, RRM2, SRPK1,
FBL, REXO4, DUS1L, SARS2, PDCD11, RTKN, TUBG1, WDR4, NKX2-8, DHX33, CDCA5, PRMT5, NOC2L, CLPTM1, DUSP4, ENTPD6, TCOF1, CENPO, RRP1, METTL25B, NR2F6, MRPL24, IMMT, DROSHA, SRXN1,
MRPS34, POC1A, CCT7, SIRT6, MYO19, OLA1, CCNB2, EXO1, TICRR, HDGF, SLX9, C8orf33, KDELR1, RPS21, ALG8, MELK, DARS2, PHB2, G6PD, NOC4L, IRAK1, SNRNP200, EEF1A2, LRRC59, HSPE1,
BUB1, TROAP, XTBD1, ELAC2, MYBL2, CAD, SLC33A2, PES1, PYGB, LDHB, PPM1G, EFTUD2, MRTO4, ISOC2, GATA4, PHKA1, GRIN2D, NCAPD2, CDCA8, IQGAP3, SLC4A2, DDX27, CNOT3, PDIA4, NT5C,
RPTOR, DEPDC1B, NUCLEOLIN, SIX5, CTU2, ESRRA, POLR1A, MRPS35, TLCD1, CGREF1, EPHA2, NPM1, CCT3, MRPL45, NME2, SIGMAR1, MRPS16, MTNR1A, RCC1, SLC29A2, SLC2A4RG, KIF22, NPLOC4, TYMS, AURKA,
ISL2, PDF, PUS7, CLN6, ADRM1, ZNF865, PPAN, RP11-22B23.1, APEX1, CDC20, THOP1, MRPL19, GCN1, TARBP2, SMG5, NABP2, HSPA9, CIP2A, RMI2, BOP1, TRIM28, NHP2, POLR1B, TKT, AUP1,
RPL8, RRS1, FADD, GNPNAT1, CDCA2, RFC3, RECQL4, DKK1, PPP1R14B, TBCE, SHB, UNG, NOL10, MCM10, AJM1, COA4, TELO2, PTDSS2, SMARCD1, DENR, PPP5C, KIF2C, TIMELESS, PIR, GRWD1
